Organism: Homo sapiens
Source: miEAA, GO Annotations indirect mature

microRNAs (18):
hsa-miR-100-5p, hsa-miR-10a-5p, hsa-miR-1227-3p, hsa-miR-203a-3p, hsa-miR-210-3p, hsa-miR-30b-5p, hsa-miR-455-5p, hsa-miR-498-5p, hsa-miR-5189-3p, hsa-miR-561-5p, hsa-miR-6795-3p, hsa-miR-6826-3p, hsa-miR-6830-5p, hsa-miR-6887-3p, hsa-miR-7154-5p, hsa-miR-8060, hsa-miR-8080, hsa-miR-99a-5p

microRNA set: optokinetic behavior (GO:0007634)
